Relations of Homo sapiens FBXW4 in MSigDB transcription factor motif sets, through Pathway Commons

FBXW4 has its expression controlled by BPTF; CEBPB; E2F1; ELF1; ESR1; ESRRA; FOXO3; FOXO4; HAND1; HLF; HNF1A; HNF4A; HSF1; HSF2; LEF1; NFIL3; NKX2-1; NR3C1; PAX4; PPARA; PTF1A; RORA; SF1; SP1; SPI1.
FBXW4 has its expression controlled by TCF4; ZNF384.